xanthine transport
Arabidopsis thaliana, Gene Ontology annotations

The directed movement of xanthine into, out of or within a cell, or between cells, by means of some agent such as a transporter or pore. Xanthine (2,6-dihydroxypurine) is a purine formed in the metabolic breakdown of guanine, but is not present in nucleic acids.

Identifier: GO:0042906
Synonyms: xanthine transmembrane transport
Parent terms: is a purine nucleobase transport
Aspect: biological process
Evidence codes: IEA electronic annotation

Genes annotated directly (1):
- UPS5 (ureide permease 5): involved in, IEA
